Organism: Homo sapiens
Source: Human Protein Atlas

Genes (169):
ABL1, ACBD5, AMBRA1, ARFIP2, ARMC3, ATG10, ATG101, ATG12, ATG13, ATG14, ATG16L1, ATG2A, ATG2B, ATG3, ATG4A, ATG4B, ATG4C, ATG4D, ATG5, ATG7, ATG9A, ATG9B, BCL2, BECN1, BECN2,
C9orf72, CALCOCO2, CD84, CISD2, CLEC16A, CLTC, DAP, DEPP1, DNAJC16, DRAM1, DRAM2, EI24, ELAPOR1, EPG5, EPM2A, EVA1A, FNBP1L, FOXO1, FUNDC1, GABARAP, GABARAPL1, GABARAPL2, GPR137, GPR137B, GRAMD1A,
HAP1, HDAC10, HDAC6, HMGB1, HSPA8, IFI16, IRF8, IRGM, IRGQ, LAMP2, LGALS8, LRPPRC, LRRK2, LRSAM1, MAP1LC3A, MAP1LC3B, MAP1LC3B2, MAP1LC3C, MFN2, MOAP1, NHLRC1, NIPSNAP1, NIPSNAP2, NOD2, NRBF2,
OPTN, PARK7, PHF23, PIK3C3, PIK3CB, PINK1, PLEKHM1, PRKAA1, PRKAA2, PRKN, PTPN22, RAB1A, RAB1B, RAB24, RAB33B, RAB39A, RAB39B, RAB7A, RAB8A, RB1CC1, RETREG1, RETREG2, RETREG3, RGS19, RIMOC1,
RMC1, RNF166, RNF185, RNF41, RUBCN, RUBCNL, RUFY4, S100A8, S100A9, SBF2, SH3GLB1, SIRT2, SMCR8, SNAP29, SPATA33, SQSTM1, STBD1, STING1, STK11, STX17, SUPT20H, TAX1BP1, TBC1D14, TBC1D17, TBC1D25,
TBC1D5, TECPR1, TECPR2, TEX264, TFEB, TIGAR, TM9SF1, TMBIM6, TMEM150B, TMEM208, TMEM39A, TMEM41B, TMEM59, TMEM74, TOLLIP, TP53INP1, TP53INP2, TRIM5, UBQLN1, UBQLN2, UBQLN4, ULK1, ULK2, ULK3, USP10,
USP13, VAMP8, VCP, VMP1, VPS16, VPS18, VPS33A, VPS39, VPS41, WDFY3, WDFY4, WDR24, WDR41, WDR45, WDR45B, WIPI1, WIPI2, XBP1, ZKSCAN3

Gene class: Autophagy
